Organism: Homo sapiens
Source: Harmonizome dataset CCLE Cell Line Gene Mutation Profiles
Set type: cell line
Association: gene-cell line associations by mutation of gene in cell line
Measurement: gene mutation by hybrid capture sequencing

Genes (131):
- PAX3 (paired box 3)
- ADAMTS19 (ADAM metallopeptidase with thrombospondin type 1 motif 19)
- ACACA (acetyl-CoA carboxylase alpha)
- NR1H2 (nuclear receptor subfamily 1 group H member 2)
- DNAH8 (dynein axonemal heavy chain 8)
- TEK (TEK receptor tyrosine kinase)
- TSSK3 (testis specific serine kinase 3)
- KDM6A (lysine demethylase 6A)
- MMP2 (matrix metallopeptidase 2)
- GPR87 (G protein-coupled receptor 87)
- IFNB1 (interferon beta 1)
- PCDH15 (protocadherin related 15)
- ZNF521 (zinc finger protein 521)
- CASP8 (caspase 8)
- WNK4 (WNK lysine deficient protein kinase 4)
- CREB3L2 (cAMP responsive element binding protein 3 like 2)
- CAMK2A (calcium/calmodulin dependent protein kinase II alpha)
- TPR (translocated promoter region, nuclear basket protein)
- LRP6 (LDL receptor related protein 6)
- CDH1 (cadherin 1)
- TP63 (tumor protein p63)
- LRRK2 (leucine rich repeat kinase 2)
- ABL2 (ABL proto-oncogene 2, non-receptor tyrosine kinase)
- EPHB4 (EPH receptor B4)
- CSNK1D (casein kinase 1 delta)
- PTCH1 (patched 1)
- ADAM17 (ADAM metallopeptidase domain 17)
- STK31 (serine/threonine kinase 31)
- TTN (titin)
- ADAM28 (ADAM metallopeptidase domain 28)
- VEGFC (vascular endothelial growth factor C)
- PIM1 (Pim-1 proto-oncogene, serine/threonine kinase)
- TAF1L (TATA-box binding protein associated factor 1 like)
- BIRC6 (baculoviral IAP repeat containing 6)
- MUC1 (mucin 1, cell surface associated)
- GRIA3 (glutamate ionotropic receptor AMPA type subunit 3)
- ZNF217 (zinc finger protein 217)
- ALPK2 (alpha kinase 2)
- KLK7 (kallikrein related peptidase 7)
- NSD3 (nuclear receptor binding SET domain protein 3)
- DLL1 (delta like canonical Notch ligand 1)
- GRK7 (G protein-coupled receptor kinase 7)
- DMPK (DM1 protein kinase)
- NLRP3 (NLR family pyrin domain containing 3)
- GLI2 (GLI family zinc finger 2)
- ILK (integrin linked kinase)
- CHL1 (cell adhesion molecule L1 like)
- UBE3B (ubiquitin protein ligase E3B)
- DSTYK (dual serine/threonine and tyrosine protein kinase)
- PMS2 (PMS1 homolog 2, mismatch repair system component)
- CIT (citron rho-interacting serine/threonine kinase)
- MYT1 (myelin transcription factor 1)
- LRP1B (LDL receptor related protein 1B)
- ROBO1 (roundabout guidance receptor 1)
- CDX2 (caudal type homeobox 2)
- MAPKAPK5 (MAPK activated protein kinase 5)
- SMURF2 (SMAD specific E3 ubiquitin protein ligase 2)
- PMS1 (PMS1 homolog 1, mismatch repair system component)
- MAML3 (mastermind like transcriptional coactivator 3)
- DAPK1 (death associated protein kinase 1)
- RPTOR (regulatory associated protein of MTOR complex 1)
- MAPK15 (mitogen-activated protein kinase 15)
- PIK3C2G (phosphatidylinositol-4-phosphate 3-kinase catalytic subunit type 2 gamma)
- UBE2O (ubiquitin conjugating enzyme E2 O)
- PRAG1 (PEAK1 related, kinase-activating pseudokinase 1)
- NCAM1 (neural cell adhesion molecule 1)
- AKAP12 (A-kinase anchoring protein 12)
- CHD1 (chromodomain helicase DNA binding protein 1)
- MYO18B (myosin XVIIIB)
- KAT6B (lysine acetyltransferase 6B)
- ARFGEF1 (ARF guanine nucleotide exchange factor 1)
- ESR1 (estrogen receptor 1)
- TSHR (thyroid stimulating hormone receptor)
- ADGRG4 (adhesion G protein-coupled receptor G4)
- MAP3K1 (mitogen-activated protein kinase kinase kinase 1)
- TCF3 (transcription factor 3)
- TRPS1 (transcriptional repressor GATA binding 1)
- IKZF1 (IKAROS family zinc finger 1)
- SRPK2 (SRSF protein kinase 2)
- NPR1 (natriuretic peptide receptor 1)
- MYH1 (myosin heavy chain 1)
- HORMAD1 (HORMA domain containing 1)
- MAML2 (mastermind like transcriptional coactivator 2)
- CDC25C (cell division cycle 25C)
- MAP3K14 (mitogen-activated protein kinase kinase kinase 14)
- PDGFB (platelet derived growth factor subunit B)
- TRIM33 (tripartite motif containing 33)
- PRKAA2 (protein kinase AMP-activated catalytic subunit alpha 2)
- RECQL4 (RecQ like helicase 4)
- PRPF31 (pre-mRNA processing factor 31)
- MAPKAPK3 (MAPK activated protein kinase 3)
- CDK9 (cyclin dependent kinase 9)
- SS18L1 (SS18L1 subunit of BAF chromatin remodeling complex)
- IFNA2 (interferon alpha 2)
- MEF2A (myocyte enhancer factor 2A)
- CNTN6 (contactin 6)
- KRAS (KRas proto-oncogene, GTPase)
- AURKC (aurora kinase C)
- FMN2 (formin 2)
- PAFAH1B2 (platelet activating factor acetylhydrolase 1b catalytic subunit 2)
- OBSCN (obscurin, cytoskeletal calmodulin and titin-interacting RhoGEF)
- BMPR1A (bone morphogenetic protein receptor type 1A)
- CCND2 (cyclin D2)
- CDC42BPB (CDC42 binding protein kinase beta)
- FLCN (folliculin)
- CLTCL1 (clathrin heavy chain like 1)
- MIEN1 (migration and invasion enhancer 1)
- CDH11 (cadherin 11)
- BTG1 (BTG anti-proliferation factor 1)
- ITPR2 (inositol 1,4,5-trisphosphate receptor type 2)
- JAK3 (Janus kinase 3)
- TG (thyroglobulin)
- FCGR2B (Fc gamma receptor IIb)
- CEP43 (centrosomal protein 43)
- TNRC6B (trinucleotide repeat containing adaptor 6B)
- SPEN (spen family transcriptional repressor)
- NR3C1 (nuclear receptor subfamily 3 group C member 1)
- ERBB4 (erb-b2 receptor tyrosine kinase 4)
- FLI1 (Fli-1 proto-oncogene, ETS transcription factor)
- MYLK (myosin light chain kinase)
- ZMYM2 (zinc finger MYM-type containing 2)
- ETV1 (ETS variant transcription factor 1)
- TXK (TXK tyrosine kinase)
- BCR (BCR activator of RhoGEF and GTPase)
- GUCY2C (guanylate cyclase 2C)
- TP53 (tumor protein p53)
- RAPGEF2 (Rap guanine nucleotide exchange factor 2)
- PIK3R1 (phosphoinositide-3-kinase regulatory subunit 1)
- MAP4K4 (mitogen-activated protein kinase kinase kinase kinase 4)
- PRKDC (protein kinase, DNA-activated, catalytic subunit)
- STK32A (serine/threonine kinase 32A)

Set: COLO775
disease: leukemia (Cell Line Ontology, CLO_0002559)
